Gene set: GOBP_REGULATION_OF_GLOMERULAR_FILTRATION
Species: Homo sapiens
Database: MSigDB 2026.2.Hs, GO biological process
Description: regulation of glomerular filtration
Exact source: GO:0003093

Members (8):
- CYBA (cytochrome b-245 alpha chain)
- EMP2 (epithelial membrane protein 2)
- F2R (coagulation factor II thrombin receptor)
- F2RL1 (F2R like trypsin receptor 1)
- GAS6 (growth arrest specific 6)
- GJA5 (gap junction protein alpha 5)
- PDGFB (platelet derived growth factor subunit B)
- PTPRO (protein tyrosine phosphatase receptor type O)
